GO term: negative regulation of protein localization to endoplasmic reticulum
Species: Homo sapiens
Database: Gene Ontology annotations
Description: Any process that stops, prevents or reduces the frequency, rate or extent of protein localization to endoplasmic reticulum.
Identifier: GO:1905551
Synonyms: down regulation of protein localisation in endoplasmic reticulum; down regulation of protein localization in endoplasmic reticulum; down regulation of protein localization in ER; down regulation of protein localization to endoplasmic reticulum; down-regulation of protein localisation in endoplasmic reticulum; down-regulation of protein localization in endoplasmic reticulum
Parent terms: is a negative regulation of protein localization; is a regulation of protein localization to endoplasmic reticulum
Regulates: negatively regulates protein localization to endoplasmic reticulum
Aspect: biological process
Evidence codes: IDA direct assay

Genes annotated directly (2):
- BTF3 (basic transcription factor 3): involved in, IDA PMID:10982809
- NACA (nascent polypeptide associated complex subunit alpha): involved in, IDA PMID:10982809

Complexes and other annotated entities (1):
- Nascent polypeptide-associated complex: involved in, IDA PMID:10982809
